TG(22:1(13Z)/18:3(6Z,9Z,12Z)/18:3(9Z,12Z,15Z))
Homo sapiens, Harmonizome dataset HMDB Metabolites of Enzymes

Link: http://www.hmdb.ca/metabolites/HMDB51690
Set type: metabolite
Association: protein-metabolite associations by manual literature curation
Measurement: association by literature curation

Genes (34):
PNLIP, LPL, CEL, APOA1, MOGAT1, PNPLA4, MGLL, DGAT1, CPT2, PLB1, APOB, CETP, PNLIPRP2, CPT1A, MTTP, APOA5, LIPE, CES1, APOC3, LIPC, APOA4, PNPLA3, DGAT2, PNLIPRP1, SLC27A1,
MOGAT3, LIPA, MOGAT2, CPT1B, LIPG, P4HB, CD36, APOE, LIPF
